Organism: Homo sapiens
Source: Gene Ontology annotations
Aspect: biological process
Evidence codes: IDA direct assay; IEA electronic annotation

Genes annotated directly (2):
- ANGPTL3 (angiopoietin like 3): involved in, IDA PMID:19542565; IEA
- ANGPTL4 (angiopoietin like 4): involved in, IDA PMID:19542565; IEA

Further genes annotated to more specific terms (5):
DENND5B, LPCAT3, LPL, MIR30C1, PRAP1

GO term: regulation of triglyceride transport
Any process that modulates the frequency, rate or extent of triglyceride transport.
Identifier: GO:1905883
Synonyms: regulation of triacylglycerol transport
Parent terms: is a regulation of acylglycerol transport
Regulates: regulates triglyceride transport
Child terms with annotated genes: negative regulation of triglyceride transport (1); positive regulation of triglyceride transport (4)
